Organism: Mus musculus (genes given as human orthologs)
Source: Harmonizome dataset MPO Gene-Phenotype Associations
Set type: phenotype
Association: gene-phenotype associations from phenotyping studies of knockout mice
Measurement: association by various assays depending on phenotype

Genes (8):
KDF1, RIPK4, IRF6, CHUK, BRCA2, SFN, TP63, JUP

Gene list: absent epidermis stratum corneum
absence of the outer layer of the epidermis, composed of several layers of keratinized non-nucleated cells (Mammalian Phenotype Ontology, MP_0001241)
Link: http://www.informatics.jax.org/searches/Phat.cgi?id=MP:0001241
